Organism: Homo sapiens
Source: Enrichr library Rare Diseases AutoRIF ARCHS4 Predictions
Set type: genes associated with a disease
Resource: https://amp.pharm.mssm.edu/geneshot/

Genes (200):
A2M, ABL1, ACADVL, ACAP3, ACIN1, ADD1, AGFG2, AGPAT3, AGT, AKT1, ALB, ALDH4A1, AMBP, ANAPC2, ANKRD52, AP3D1, APOA5, APOC4-APOC2, APOH, ARFGAP1, ARHGAP35, ARHGEF10L, ARHGEF11, ARHGEF17, ASGR2,
ATN1, ATRN, ATXN2L, ATXN7L3, BAG6, BLTP2, BOK, BTBD2, C1R, C1RL, C1S, C3, C4A, C4B, C8A, CABIN1, CD81, CDC42BPB, CEP170B, CERS2, CFB, CFH, CIC, CLCN7, CLPTM1,
CLUH, CNOT12, COL18A1, CPB2, CTIF, DAB2IP, DNM2, DVL3, EPAS1, EPHX1, ERF, F11, F2, F7, FAM168B, FGA, FGB, FGL1, FTCD, FURIN, GAA, GAK, GANAB, GBF1, GJB1,
GLUD1, GPR107, GRINA, GTF3C1, H6PD, HDLBP, HPN, HPR, HTT, HUWE1, INF2, INPPL1, INTS1, ITIH1, ITIH2, ITIH3, KDM5C, KHNYN, KIF1C, LAMB2, LAMP1, LENG8, LRP1, LRP5, LTBP3,
MAN2C1, MAPK8IP3, MAT1A, MEGF8, MGAT4B, MINK1, MOGS, MPRIP, MST1, MTSS2, NACC2, NAGLU, NCOR2, NDST1, NFE2L1, NID1, NOMO1, NOMO2, NOP9, NPLOC4, NUCB1, NUMA1, ORM1, ORM2, P4HB,
PAH, PBX2, PC, PCNX3, PCYT2, PHRF1, PIEZO1, PIP5K1C, PKD1, PKD1P1, PLEKHM2, PLG, PLXNB2, PNPLA6, POR, PPP1R12C, PPP6R2, PROC, PRR12, PRRC2A, PTPN23, REXO1, RP11-958N24.1, RRBP1, RUSF1,
RXRA, SBF1, SCAF1, SDF4, SEC16A, SEC16B, SEC61A1, SEPTIN9, SERPINA1, SERPIND1, SERPINF2, SH3PXD2A, SIN3B, SKI, SLC12A4, SLC2A2, SLC38A10, SLC38A3, SLC39A14, SLC39A7, SLC4A2, SMG5, SNRNP70, SNX33, SORBS3,
SPTBN1, SRCAP, SRRM2, SUPT6H, TAOK2, TBC1D2B, TBC1D9B, TGOLN2, TLN1, TM9SF4, TMEM259, TMEM63B, TNRC18, TNS2, TNS3, TPCN1, TSPAN9, UBR4, UPF1, VTN, WDTC1, ZC3H7B, ZDHHC5, ZNF865, ZSWIM8

Set: Meningocele
